Pemphigoid Gestationis
Homo sapiens, Harmonizome dataset DisGeNET Gene-Phenotype Associations

Link: https://www.disgenet.org/browser/0/1/0/C0019343
Set type: phenotype
Association: gene-phenotype associations curated from genetic association studies
Measurement: genetic association by data aggregation from genome-wide association and other genetic association studies

Genes (8):
CCL11, COL17A1, DSG1, DSG3, DST, HLA-DRB1, RBM45, TGM2
